Gene set: ral
Organism: Homo sapiens
Source: Harmonizome dataset GeneRIF Biological Term Annotations
Set type: biological term
Association: gene-biological term associations from literature-supported statements describing functions of genes
Measurement: association by literature curation

Genes (14):
- ESR1 (estrogen receptor 1)
- EXOC2 (exocyst complex component 2)
- EXOC8 (exocyst complex component 8)
- HRAS (HRas proto-oncogene, GTPase)
- JUN (Jun proto-oncogene, AP-1 transcription factor subunit)
- NFATC2 (nuclear factor of activated T cells 2)
- RALA (RAS like proto-oncogene A)
- RALB (RAS like proto-oncogene B)
- RALBP1 (ralA binding protein 1)
- RALGAPA2 (Ral GTPase activating protein catalytic subunit alpha 2)
- RALGDS (ral guanine nucleotide dissociation stimulator)
- RALGPS1 (Ral GEF with PH domain and SH3 binding motif 1)
- REPS2 (RALBP1 associated Eps domain containing 2)
- RGR (retinal G protein coupled receptor)
